bcl-2 family protein complex
Homo sapiens, Harmonizome dataset COMPARTMENTS Text-mining Protein Localization Evidence Scores

A protein complex that consists of members of the Bcl-2 family of anti- and proapoptotic regulators. Bcl-2 proteins respond to cues from various forms of intracellular stress, such as DNA damage or cytokine deprivation, and interact with opposing family members to determine whether or not the caspase proteolytic cascade should be unleashed. (Gene Ontology, GO_0097136)

Set type: cellular component
Association: protein-cellular component associations from automated text-mining of biomedical literature
Measurement: association by text-mining

Genes (67):
BAX, BECN1, BAD, BCL2L1, XRCC6, CASP3, BCL2L11, VDAC2, DRAM1, TP53, CCN4, MTCH2, HRK, EGLN3, WNT1, ITPR2, CD70, UVRAG, HSPD1, SQSTM1, NR4A1, STING1, CASP8, RNASEL, NRAS,
S100A8, SAMHD1, DIABLO, CD27, CASP9, ROCK1P1, L1CAM, BCL2, TOMM40, CLU, KRAS, MAPK8, ROCK1, CDC25C, GCK, CD40LG, ADM, HSPA5, ATR, CA2, IGFBP1, ESR2, MET, IDH1, COL18A1,
ITPR3, VDAC1, ITPR1, HRAS, RAD50, PAK1, IRF3, CD68, H2AX, TNFSF10, CDSN, MRE11, NPM1, DNTT, FOXP3, ATM, IDH2
